Organism: Homo sapiens
Source: miEAA, miRTarBase mature

microRNAs (16):
hsa-miR-7157-5p hsa-miR-197-3p hsa-miR-92a-3p hsa-miR-124-3p hsa-miR-4768-5p hsa-miR-30a-3p hsa-miR-130b-5p hsa-miR-4753-3p hsa-miR-6809-3p hsa-miR-30d-3p hsa-miR-4291 hsa-miR-1179 hsa-miR-4310 hsa-miR-5003-3p hsa-miR-30e-3p hsa-miR-6833-3p

microRNA set: MAML1
